Organism: Homo sapiens
Source: Gene Ontology annotations
Aspect: biological process
Evidence codes: IEA electronic annotation

Genes annotated directly (1):
- SLC4A11 (solute carrier family 4 member 11): involved in, IEA

GO term: borate transmembrane transport
The process in which borate is transported across a membrane. Borate is the anion (BO3)3-; boron is a group 13 element, with properties which are borderline between metals and non-metals.
Identifier: GO:0035445
Synonyms: borate membrane transport
Parent terms: is a borate transport; is a transmembrane transport
